# ELNAT1 (small nucleolar RNA host gene 16)

Organism: Homo sapiens
Source: LncTarD

Positively regulated targets (1):
- SOX18 (SRY-box transcription factor 18): Urinary bladder cancer, cell metastasis(+);cell metastasis(+); PMID 33661764

Negatively regulated targets (1):
- UBE2I (ubiquitin conjugating enzyme E2 I): Urinary bladder cancer, cell metastasis(+);cell metastasis(+); PMID 33661764
